microRNA set: Col12a1
Species: Rattus norvegicus
Database: miEAA, miRTarBase mature

microRNAs (1):
- rno-miR-29b-3p
